Organism: Danio rerio
Source: FishEnrichr library GO Biological Process GeneRIF
Set type: genes linked to the term through PubMed papers that mention both

Genes (13):
dzank1, gatd3l, her4.2, kif17, kif7, lbhl, mdka, neurod1, ninl, opn1lw1, opn1lw2, otx2b, ubr3

Gene list: eye photoreceptor cell differentiation (GO:0001754)
